# ZFP69 (ZFP69 zinc finger protein)

Organism: Homo sapiens
Source: ChEA3 tissue library, prostate
Content: genes co-expressed with the factor in samples of this tissue

Co-expressed genes (300):
CCDC17, KCNA3, ARMH1, SPATA1, GFI1, RP5-1052I5.2, TSSK3, TLCD4-RWDD3, FAAHP1, SPAG17, BMP8A, ADORA3, CPLANE2, TFAP2E, RPS15AP10, COL24A1, RP11-767N6.2, SMIM1, ANO7L1, ELOCP19, CD101, PPM1J, RBP7, TAL1, CIROZ,
RP11-58A11.2, SYT6, ZNF683, GPR61, EXTL1, NPPA, PLPPR4, RP11-490K7.4, TMIGD3, TNNI3K, DYNLT4, RHCE, KCNA2, KIF17, RSPO1, DCDC2B, RP4-635E18.9, PLA2G5, PTPN22, MDS2, C1QTNF12, FAM167B, TEKT2, ZSWIM5, GIPC2,
ST6GALNAC3, RP11-345P4.6, RP4-740C4.5, TNFRSF8, SVBP, RAB42, FAM229A, CALML6, ATXN7L2, EFCAB7, LCK, CCDC163, SLC1A7, DIRAS3, FHL3, FAM110D, FTH1P1, ZMYND12, MASP2, FPGT-TNNI3K, CFAP276, SLC30A2, BEND5, AKR7L, ZNF691,
CORT, IL23R, AKR7A3, TEX38, C1orf162, ANKRD13C-DT, LURAP1, XKR8, ZSCAN20, AGMAT, RWDD3, SLC5A9, MCOLN2, ST3GAL3, EVA1B, ZFP69B, UBXN10, OXCT2, GPATCH3, SLC66A1, WNT4, PAFAH2, BEST4, SLC25A34, GPX7,
RP11-486B10.4, CD58, BCL2L15, FNDC5, SLC45A1, AMIGO1, PYHIN1, DDX11L9, SYPL2, CFAP57, SLC22A15, S1PR1, PPIEL, DISP3, CHD5, ZBTB17, CTRC, ERICH3, FOXO6, SHISAL2A, CYB561D1, SLC35E2A, MMEL1, CASP9, PERM1,
TAFA3, PHTF1, TRIM62, MUTYH, TBX15, SCNN1D, HCRTR1, DRAM2, GPR3, RP11-244H3.4, RP5-864K19.6, CD2, CSMD2, CZIB, LLNLF-173C4.2, EXO5, PRDM16, OSCP1, GJA9, NECAP2, ZBTB48, HES5, ATG4C, MKNK1, TAS1R3,
IFNLR1, PARS2, C1orf50, ANKRD65, TMEM39B, MYCL, ZMYM6, TRIM45, CC2D1B, KYAT3, KTI12, MTMR9LP, PLA2G2D, BMP8B, SEPTIN14, MTF2, DIO1, CASS4, C1orf159, DNAI4, CCDC24, UBL4B, CYP4Z1, AP4B1, DMBX1,
CA6, AUNIP, IQCC, RP11-570L14.1, DENND2D, MIIP, TP73, GBP5, IL12RB2, GABRD, SYDE2, EPHX4, TEX46, AC008759.1, CENPS-CORT, STXBP3, RHBDL2, MPL, FRRS1, AMY2B, SNIP1, WRAP73, NAP1L4P1, TMEM234, KCNAB2,
CCDC28B, LAPTM5, ZYG11A, WDR47, GRIK3, HMGCL, RP11-231P20.2, GJA4, TRNAU1AP, SPATA21, PDIK1L, HPDL, MORN1, TRMT13, BDKRB1, RP4-730K3.3, MTFR1L, RHBG, TOE1, PANK4, NFYC, RNF220, AK5, S100PBP, RP11-465B22.3,
ZNF593, SLFNL1, TRIT1, ERMAP, VTCN1, LEPR, KANK4, TSLIG1, IAPP, FCGR1BP, MOB3C, MCOLN3, NDE1P2, CD160, PODNL1, TMEM167B, SLC16A4, SLC2A3P2, PITHD1, GMEB1, CELA2B, ALX3, PLEKHN1, CPLX4, PEX14,
ST7L, FPGT, RP11-201O14.1, RP1-39G22.4, AMPD2, RUNX3, KRT18P57, TMEM35B, DHDDS, PIGV, DYNLT5, ANKRD34A, ANKRD35, ADGRB2, RP4-631H13.6, RPS15AP6, DFFB, TMEM61, CIMIP5, C1orf174, DNAI3, TMEM53, STPG1, RP3-476K8.4, RP4-803A2.2,
L1TD1, MED18, SNTG1, FOXD2, RP1-134O19.3, MIER1, PAX4, SYF2, CELA2A, RP11-460I13.6, RP11-460G11.2, DNAJC6, CIMAP3, RP11-426L16.10, PGAM1P11, C1orf52, SLC24A2, LDLRAP1, RP11-4K3__A.3, USP48, HSD3BP5, RP11-5P18.1, GLIS1, PRDM14, RP11-275F13.3
